Organism: Homo sapiens
Source: miEAA, miRTarBase mature

microRNAs (34):
hsa-miR-6813-3p, hsa-miR-1260a, hsa-miR-23a-5p, hsa-miR-4674, hsa-miR-597-5p, hsa-miR-5571-5p, hsa-miR-4680-5p, hsa-miR-6749-3p, hsa-miR-4279, hsa-miR-1245a, hsa-miR-532-3p, hsa-miR-8079, hsa-miR-592, hsa-miR-212-5p, hsa-miR-6742-3p, hsa-miR-4757-5p, hsa-miR-1976, hsa-miR-939-3p, hsa-miR-6513-3p, hsa-miR-1260b, hsa-miR-498-5p, hsa-miR-6783-3p, hsa-miR-203b-3p, hsa-miR-6878-3p, hsa-miR-4437,
hsa-miR-23b-5p, hsa-miR-378g, hsa-miR-1343-3p, hsa-miR-16-5p, hsa-miR-1224-3p, hsa-miR-1914-5p, hsa-miR-6744-3p, hsa-miR-7158-3p, hsa-miR-6852-5p

microRNA set: ADK
